GO term: L-ornithine catabolic process
Species: Pseudomonas aeruginosa PAO1
Database: Gene Ontology annotations
Description: The chemical reactions and pathways resulting in the breakdown of L-ornithine.
Identifier: GO:0006593
Synonyms: ornithine breakdown; ornithine catabolism; ornithine degradation
Parent terms: is a ornithine metabolic process; is a amino acid catabolic process; is a non-proteinogenic amino acid catabolic process
Aspect: biological process
Evidence codes: IMP mutant phenotype

Genes annotated directly (1):
- oruR (ornithine utilization transcriptional regulator OruR): involved in, IMP PMID:9401045
